# mdkb

Organism: Danio rerio
Source: FishEnrichr library GO Biological Process 2018
Set type: genes annotated to a Gene Ontology biological process

Genes (51):
- ascl1b (achaete-scute family bHLH transcription factor 1b)
- asphd1 (aspartate beta-hydroxylase domain containing 1)
- atp1a1a
- bdnf (brain derived neurotrophic factor)
- ccsapb (centriole, cilia and spindle associated protein b)
- cdipt (CDP-diacylglycerol--inositol 3-phosphatidyltransferase (phosphatidylinositol synthase))
- chd8 (chromodomain helicase DNA binding protein 8)
- ddx3xb (DEAD-box helicase 3 X-linked b)
- dmbx1a (diencephalon/mesencephalon homeobox 1a)
- emx2 (empty spiracles homeobox 2)
- emx3 (empty spiracles homeobox 3)
- etf1b (eukaryotic translation termination factor 1b)
- foxl1 (forkhead box L1)
- golga2 (golgin A2)
- grhl2a (grainyhead like transcription factor 2a)
- grhl2b (grainyhead like transcription factor 2b)
- her12 (hairy-related 12)
- her15
- hirip3 (HIRA interacting protein 3)
- kcng4b (potassium voltage-gated channel modifier subfamily G member 4b)
- klhl17 (kelch like family member 17)
- lama1 (laminin subunit alpha 1)
- lamc1 (laminin subunit gamma 1)
- LOC101883217
- macroh2a2 (macroH2A.2 histone)
- map2k5 (mitogen-activated protein kinase kinase 5)
- mapk3 (mitogen-activated protein kinase 3)
- nes (nestin)
- ppm1kb (protein phosphatase, Mg2+/Mn2+ dependent 1Kb)
- prnprs3 (prion protein, related sequence 3)
- psen1 (presenilin 1)
- psen2 (presenilin 2)
- rars2 (arginyl-tRNA synthetase 2, mitochondrial)
- rps4x (ribosomal protein S4 X-linked)
- sfpq (splicing factor proline/glutamine-rich)
- shank3a (SH3 and multiple ankyrin repeat domains 3a)
- shank3b (SH3 and multiple ankyrin repeat domains 3b)
- si:ch1073-450f2
- si:ch211-269m15
- six3a (SIX homeobox 3a)
- six3b (SIX homeobox 3b)
- sox11a (SRY-box transcription factor 11a)
- sox11b (SRY-box transcription factor 11b)
- thnsl2 (threonine synthase-like 2)
- thraa (thyroid hormone receptor alpha a)
- thrab (thyroid hormone receptor alpha b)
- tlcd3ba (TLC domain containing 3Ba)
- xpo1a (exportin 1 (CRM1 homolog, yeast) a)
- yy1a (YY1 transcription factor a)
- zic1 (zic family member 1 (odd-paired homolog, Drosophila))
- znf703 (zinc finger protein 703)
